# release of sequestered calcium ion into cytosol by endoplasmic reticulum

Organism: Mus musculus
Source: Gene Ontology annotations
Aspect: biological process
Evidence codes: IEA electronic annotation; IMP mutant phenotype; ISO sequence orthology; ISS sequence or structural similarity

The directed movement of calcium ion from endoplasmic reticulum to cytosol.

Genes annotated directly (3):
- Itpr1 (inositol 1,4,5-trisphosphate receptor 1): involved in, ISS; IEA; ISO
- Tmem38b (transmembrane protein 38B): acts upstream of or within, IMP (occurs in osteoblast) PMID:27188440
- Fasl (Fas ligand): acts upstream of or within, ISO PMID:26582200

Further genes annotated to more specific terms (8):
- Ccl3 (C-C motif chemokine ligand 3)
- Ccr5 (C-C motif chemokine receptor 5)
- Nol3 (nucleolar protein 3 (apoptosis repressor with CARD domain))
- Ryr1 (ryanodine receptor 1, skeletal muscle)
- Ryr2 (ryanodine receptor 2, cardiac)
- Ryr3 (ryanodine receptor 3)
- Tmem38a (transmembrane protein 38A)
- Trdn (triadin)

Identifier: GO:1903514
Parent terms: is a release of sequestered calcium ion into cytosol
Child terms with annotated genes: release of sequestered calcium ion into cytosol by sarcoplasmic reticulum (9)
